Organism: Homo sapiens
Source: miEAA, NPInter mature

microRNAs (28):
hsa-miR-125b-2-3p hsa-miR-143-3p hsa-miR-148a-3p hsa-miR-148b-3p hsa-miR-152-3p hsa-miR-182-3p hsa-miR-301a-3p hsa-miR-3146 hsa-miR-3166 hsa-miR-323a-3p hsa-miR-340-3p hsa-miR-373-3p hsa-miR-421 hsa-miR-4251 hsa-miR-4295 hsa-miR-449c-3p hsa-miR-454-3p hsa-miR-455-3p hsa-miR-508-3p hsa-miR-548d-3p hsa-miR-548s hsa-miR-583 hsa-miR-589-3p hsa-miR-616-3p hsa-miR-651-5p
hsa-miR-652-3p hsa-miR-888-3p hsa-miR-9-3p

microRNA set: CKAP2
